Organism: Homo sapiens
Source: ChEA3 tissue library, upper GI
Content: genes co-expressed with the factor in samples of this tissue

Co-expressed genes (300):
AC019109.1 CACNG2 PIGH TRIM71 ACKR2 RIMS2 RP1-130L23.1 SLC35G1 SYT5 MYPOP TNN CORIN ZNF284 KCNJ5 RP11-341D18.6 MRS2 BORCS8 KRABD5 OR7A17 TPTE2P1 RP11-481A20.10 FOXP2 AC005189.6 AC093107.7 KCNK6
U40455.1 GABRB1 CTC-487M23.8 RPS4XP4 FBXL2 HRG OSR2 PINLYP C10orf53 IRAK1BP1 GRIA1 NTRK3 HTN1 SERPINA10 COPS8 B9D1 SETP9 HELB NECAB1 WTIP PREPL GALK1 KCNJ6 AD000091.3 GRAMD2A
NCKIPSD RP11-385J1.3 APOBEC4 WWC2 ZIC1 ZFR2 BNIP3P28 ARHGEF38 SHISA9 OPRD1 ELOB CCER2 TMEM186 MTF2 LRRC73 CCDC163 RP11-550C4.4 ZNF623 SFRP2 RP11-44F14.1 ANAPC1P1 NUPR1 TSLIG3B SLC25A34 CD300E
FER1L5 LARP1BP3 MCF2 TMEM98 C2orf68 ZNF248 SRARP EEF1A1P30 CTC-281F24.3 CT45A2 WI2-2373I1.1 RP11-279E1.1 GREB1 RP11-12A20.7 AC006195.2 HLA-V RCBTB1 CLEC7A MTATP6P3 SLC30A9 TCEAL3 ZKSCAN3 GRID1 PTCD2 GABRA2
TPSG1 P2RY4 CAPN12 DNAJC17 HLA-F OLA1P2 PGM5P4 RPS7P7 CTD-2014B16.2 MYPN ADCY10P1 RP11-492I2.1 IFT20 TMEM176A CCR12P CCN6 SBK1 POU2AF1 EFCAB12 HNRNPA3P4 VN1R82P NPTX1 R3HDM2P2 LRRC57 NLN
AC108059.1 KCNA7 HOXB13 GRIN2B RP11-667F9.1 NECTIN4-AS1 CTC-303L1.1 COXFA4 KCNE5 NPFFR2 SLC12A5 SYT2 RPH3A ATP5F1E NOS3 CIR1P1 RP11-461G12.2 CNRIP1 AC005281.1 KLHL27 RP11-560I19.2 RP11-57G10.1 RPL38 CWC27 PCLAF
DGCR6 CTXN3 RPL26P30 PCSK7 SUPT20HL2 ZNF714 POM121L1P SUGCT SCML4 RNF115 MRO OR10A5 TBPL1 RP1-182O16.1 CRYBB2P1 RP5-1000K24.2 FSD1L CRPPA ZNF195 CD180 CTB-31N19.4 RPL21P39 IGHV3-73 GTF2IRD2 CFAP77
RP11-864G5.1 NLGN3 NUDT16L2P RPL30P5 AOX3P RP11-169L17.3 SRGAP3 CYCSP52 PPP2R2C SETP12 CTB-47B11.1 TAF7L CDH18 COA8 OPRM1 DCAF8L2 IGF2 FZD7 B3GNT4 PLCXD2 TRIM68 RPL12P38 CFAP69 RPLP0P2 LST1
ALDH7A1 CEACAM19 ANKRD33 HAMP FAM227A OLIG2 ORC5 CATIP SPC25 SLC67A1-AS HSP90AB7P ZNF439 ID4 ZNF826P RPS15AP11 C17orf58 RP11-128B16.5 COPRS CLEC2B GPR62 CARD10 RPL35 ALG14 CTD-3145H4.1 PACRG
P4HA2 VPS26BP1 TREML2 SHFL AKR1B10P2 C5AR2 NOVA1 NACAP8 ADGRG7 MICOS10 RBM28 CAMKK2 RP11-386M24.4 RP11-402K9.1 ANKRD13C RPL39P28 CCDC110 SEC14L4 SSX2 C11orf97 KYNU METTL2B SYN3 POP5 RPL7P19
UNGP1 PPP1R36 ATG10 RPL7AP8 RPL5P3 MTPAP YWHAEP7 CCDC38 GPATCH2 UBE2D1 RP11-373E16.1 KIF6 MMACHC HNRNPA3P3 RP3-509L4.3 PLEKHG1 KIAA1755 AP002962.1 IMPG2 ZNF681 RP11-467M13.3 PCDHA10 HMGB1P9 GALNT8 RD3
DNAJC22 MTMR6 ADGRF2P SRGAP2C TMEM191C ZC4H2 YWHAQP5 HSBP1 ARMC9 EFCAB5 OSGIN2 LHFPL3 CTD-2090I13.3 ACOT13 KRT26 PLCXD3 UBE2S TSHZ2 RP4-604A21.1 RGMA RPL21P7 SERF2 ZNF503 LRRC74B BEND3P1

Transcription factor: ZBTB3 (zinc finger and BTB domain containing 3)
